# Innate Immune System

Organism: Homo sapiens
Source: miEAA, miRPathDB Reactome mature

microRNAs (36):
hsa-miR-1178-3p, hsa-miR-126-3p, hsa-miR-130a-3p, hsa-miR-133a-3p, hsa-miR-139-5p, hsa-miR-146a-5p, hsa-miR-148a-3p, hsa-miR-155-5p, hsa-miR-200b-3p, hsa-miR-200c-3p, hsa-miR-208a-3p, hsa-miR-208b-3p, hsa-miR-23b-3p, hsa-miR-2681-5p, hsa-miR-301a-3p, hsa-miR-301b-3p, hsa-miR-30a-5p, hsa-miR-30c-5p, hsa-miR-3152-3p, hsa-miR-324-3p, hsa-miR-34a-5p, hsa-miR-361-5p, hsa-miR-3666, hsa-miR-423-3p, hsa-miR-429,
hsa-miR-4295, hsa-miR-451a, hsa-miR-454-3p, hsa-miR-524-3p, hsa-miR-544b, hsa-miR-6068, hsa-miR-6716-5p, hsa-miR-6750-5p, hsa-miR-6822-5p, hsa-miR-99a-3p, hsa-miR-99b-3p
